Equine herpesvirus type 1 (strain AB4P): curated Gene Ontology annotations
Source: UniProt-GOA
Evidence codes: IDA direct assay; IMP mutant phenotype; IPI physical interaction; ISS sequence or structural similarity

host cell Golgi apparatus (cellular component, GO:0044177)
- 8 (Tegument protein UL51 homolog): located in, ISS
- 11 (Tegument protein VP22): located in, ISS

host cell cytoplasm (cellular component, GO:0030430)
- 13 (Tegument protein UL47 homolog): located in, ISS
- 8: located in, ISS
- 11: part of, IDA PMID:25192624; located in, ISS

host cell nucleus (cellular component, GO:0042025)
- 13: located in, ISS
- 12 (Tegument protein VP16 homolog): located in, ISS
- 11: part of, IDA PMID:25192624; located in, ISS

host cell plasma membrane (cellular component, GO:0020002)
- 14 (Tegument protein UL46 homolog): located in, ISS

viral tegument (cellular component, GO:0019033)
- 13: located in, ISS
- 8: located in, ISS
- 12: located in, ISS
- 14: located in, ISS
- 11: located in, ISS

virion membrane (cellular component, GO:0055036)
- gD (Envelope glycoprotein D): located in, ISS

DNA polymerase activity (molecular function, GO:0034061)
- 30 (DNA polymerase catalytic subunit): enables, IDA PMID:16775312

protein binding (molecular function, GO:0005515)
- 18 (DNA polymerase processivity factor): enables, IPI with UniProtKB:P28858 PMID:16775312
- gG (Envelope glycoprotein G): enables, IPI with UniProtKB:O62812 PMID:19074431
- 30: enables, IPI with UniProtKB:P28958 PMID:16775312

DNA-templated viral transcription (biological process, GO:0039695)
- IE (Major viral transcription factor): involved in, ISS
- 12: involved in, ISS

positive regulation of DNA-directed DNA polymerase activity (biological process, GO:1900264)
- 18: involved in, IDA (has input UniProtKB:P28858) PMID:16775312

regulation of neutrophil chemotaxis (biological process, GO:0090022)
- gG: involved in, IMP PMID:19074431

response to salt (biological process, GO:1902074)
- 30: involved in, IDA (regulates DNA polymerase activity) PMID:16775312

symbiont-mediated disruption of host cell PML body (biological process, GO:0075342)
- 63 (E3 ubiquitin-protein ligase ICP0): involved in, IDA in interaction with taxon 9606 PMID:20106921
